Breast_Thorner09_217genes
Homo sapiens, GeneSigDB

Supplementary Table 2 Dox-treated; 217 genes; FDR 2.75% Doxorubicin-induced genes: Treated HME-CC Control vs. Treated HME-CC.B-Myb

Tissue: Breast
Study organism: Human
Platform: Agilent_HumanGenome
Source paper: PMID 19043454, TableS21

Genes (176):
BIK TEDC2 KIF11 DIAPH3 CEP72 NCAPG DTL AUNIP BTN3A2 CDT1 DSCC1 CCNA2 KIF20A CLMN PPP2R3B EXO1 SYBU PBK CENPU POLQ PIF1 RASL11B IL27RA MTFR2 MAD2L1
ANLN CDCA7 BIRC5 FBXO5 TOX2 PLEKHG4 KIF23 MCM2 F2R NDC1 STMN1 SRPX2 CDCA5 BLM TPX2 SEMA3B VRK1 WDHD1 CDC25B CHTF18 POC1A PRC1 MCM3 CDKN3 CENPN
CHRD CHAF1B SACK1D NMB CCNA1 CENPF GPN3 SKA3 ZWILCH LAMA3 MELTF TICRR MELK CENPQ DDIAS GINS2 TTK ATAD2 RUMY4 SPAG5 KIF20B FEN1 BRCA1 DSCAM PARP4
TM4SF1 KIF15 NEURL1B IFI27L1 CDC20 TRAIP CDC6 TIMELESS RFC3 DEPDC1B TFPI2 RAD51 CDCA2 RACGAP1 PIMREG CHAF1A H2AZ1 SMC4 KNSTRN THEMIS2 PBX4 BORA KIF18B FIRRM HAUS8
TCOF1 RFC4 CCNB1 BCL2L12 RPL39L FANCM CKS1B KIF2C HMMR CENPW FANCI GGH ORC6 HMGB3 CDCA8 ECT2 NUSAP1 CEP55 HASPIN NCAPG2 CPAP OIP5 RECQL4 DBF4 PKMYT1
ARL6IP1 MND1 EPOR PARPBP CENPE ASPM OAS3 BUB1 KIF18A MCM4 HMGB2 RAD51AP1 CDC7 UBE2C PIGK TK1 PASK CKAP2L NEMP1 LIN9 FANCD2 ESPL1 NDC80 TROAP NCAPH
XTBD1 NUDT1 PLK1 GLA DLGAP5 KPNA2 TRIML2 FANCG MYBL2 CKS2 RAD54L DTYMK RRM2 CDK1 DSN1 KNTC1 CIT TOP2A ZWINT UBE2T NCAPD2 AURKA ADD3 CCNB2 KCNMB4
B3GNT3
